# PPAR signaling pathway

Organism: Rattus norvegicus
Source: miEAA, KEGG mature

microRNAs (6):
rno-miR-34a-5p, rno-miR-27a-3p, rno-miR-107-3p, rno-miR-27b-3p, rno-miR-27a-5p, rno-miR-192-5p
